# negative regulation of lipoprotein lipase activity (GO:0051005)

Organism: Homo sapiens
Source: miEAA, GO Annotations mature

microRNAs (2):
hsa-miR-590-3p hsa-miR-138-5p
